# PMC2883591-pgen.1000979.s003.xls-NRSF GENELISTS WitOut GeneSig g-Supplemental Table 3 REST

Organism: Homo sapiens
Source: Enrichr library Rummagene transcription factors
Set type: gene sets mined from supplementary tables of open-access papers
Resource: https://rummagene.com/

Genes (717):
ADGRB1, FSTL4, KALRN, APLP1, KREMEN2, PCSK1, CYP11B1, NXPH1, EYA2, CELF3, LHX5, GRIN2A, ZBTB32, ARC, HTR5A, LMAN1L, MYH14, HTR6, GLP1R, UCMA, RASGRF1, ABCC8, FAM24B, CACNG7, PTK2B,
SNCB, FAM24A, ABLIM2, CEACAM5, GHRHR, CEACAM4, SHANK1, KIF26A, TRMT5, RWDD1, CACNA2D2, LRFN3, MAPK8IP1, SIGLEC10, CACNA1E, SLC6A5, SLC39A3, OPRM1, CUL5, EFCAB14, EHMT1, PSG1, GABARAPL2, MAP3K9, MRPS22,
TRH, CRHR1, SLIT2, KCNH7, RYR1, CCL13, PKD2L1, CACNG2, CDH23, CRIP2, NEFM, SF1, ESR1, CDH22, C1QL2, SH2D3C, FARS2, POU2F2, CEACAM7, S100A7P3, SEMA5B, OSMR, PDE2A, MEGF6, EXOC4,
COL25A1, NEUROD1, OR2Z1, PREX2, ABCA3, ZC3HAV1, FBXL15, ALB, GDAP1L1, STXBP5L, STK33, SCRT2, RIMS4, ATP2B2, SHANK2, RPS15, PKD1L2, TNXA, RPL38, BEND2, RSF1, SCG3, SORBS1, DNAH5, INSM2,
SCN10A, COL22A1, DAXX, TNXB, MYT1, ASTN2, SIGLEC11, OTOP3, HCN3, FSHB, GTF2I, APBB3, SST, CHGA, CAMSAP3, TLL2, MLPH, GOLGA7B, DDC, CCL11, TAS1R3, BEX2, RTBDN, SLC5A1, CIITA,
MAN1C1, AMPH, TLL1, SYN1, SPTBN4, LGALS9, RFPL3, KCNS2, PHF12, IL31RA, KCNC3, ZDHHC22, GRM4, ZNF638, PGM2L1, SP140, CAMK2N2, ONECUT2, LILRA5, OR4D2, ZNF579, FPGT-TNNI3K, CHPF, NPDC1, KHDRBS3,
NPHS1, CNTN2, HABP2, SYNDIG1, SRPK2, RFPL4A, SLC6A11, INSR, CGRRF1, LGALS9C, PROM2, UBASH3A, CALB1, ST6GALNAC5, CFAP74, FAM219A, CPLX2, SLC22A6, GRIPAP1, OTOA, CENPB, FBXL16, GRB2, GRIK2, PSMF1,
ATP6V1B2, POU4F3, KCNC4, DNER, OR4D1, OR10H3, CDH4, NPAS4, PHACTR3, F13A1, OR10H4, CELF5, GALNT14, TAP1, CHRNB2, SIGLEC5, CNTN4, YIF1A, HPGD, GRID1, SLC6A3, CD300E, XPO7, TREX2, HTT,
GABRB3, UNC80, NRXN3, S100A7, TPH2, HNRNPUL1, FAM184A, SLC5A5, CEACAM21, LRMDA, SCNN1G, KLF9, OGDHL, RELN, GRM1, PEX5L, PLAAT3, NR4A1, GRIK5, TREM2, HCN1, SIGLEC16, ST18, MNX1, SELP,
AUH, SEMA5A, KCNH8, INA, ANKHD1-EIF4EBP3, KCNB2, CLYBL, NPPA, NPTX1, FGD2, MEGF11, ADCY5, EBF1, RPL11, NPTX2, ANKRD6, IPO13, POLN, MAP3K4, IRS1, LAIR1, SCGN, CEACAM1, UCN, BLTP3A,
PTPRN, S100A7A, CMA1, MMD2, NR2E1, ALG12, SORCS3, GDAP1, EXTL3, CRH, ATXN10, GRM8, NOVA2, KLF11, ADCYAP1, CRMP1, OLFM1, CACNA1A, DAO, TMEM63C, NSG2, CCL8, MYO5B, ALK, PRSS27,
GUCY1A2, SLITRK1, JADE2, MOCOS, NALF2, NRXN1, PRG3, SGSM1, TMEM14A, NR1H4, CEACAM3, EIF3F, GABBR2, RIMS3, MEIS3P2, TRPC7, SIGLEC14, CELF4, FGF18, RXFP3, SATB2, DNAJA3, RHCG, SCEL, ECSIT,
MYOF, RIC3, CDH16, SPIRE2, SLC5A11, PTPRT, CACNA1B, KCNIP2, GAD1, REST, RALY, SRD5A1, SLC35F1, SPAG16, XYLT1, KCNH2, SLC6A18, PHACTR1, QTRT1, APBB1, CNNM3, ACAP3, TOR1B, BRSK2, GSDME,
CNOT4, PTPRH, CLEC10A, SIGLECL1, NLRP5, STMN2, EPHA8, USP7, OR10H5, ROBO3, TNNI3K, LRRC20, PPP2R2B, BTBD9, ANGPTL7, GAS2L2, PSMB7, ACSL6, LAIR2, HCN2, KCNN3, PAX7, PRDM10, KCNH6, IRS2,
CHIT1, NELL1, PSG7, CACNA2D4, MYO1A, ADCY2, GSX1, SLCO2B1, PAK5, ADGRA1, UNC13A, LAMP5, PLPP2, FRMD3, NEUROD2, PHYHIPL, OVCA2, PCDHB1, SIX6, DIABLO, PCDH8, NTNG1, RAB11FIP4, SLC18A3, PCDH1,
OR1B1, CELF6, ICA1, TENM2, ITGA9, RSU1, DYNLL2, CREB3L3, NETO1, PITPNM3, FBXO2, CHD5, PPM1E, LOXHD1, DOCK5, SYNJ1, KCNK12, CLEC3A, BEX1, STK32C, TXNDC12, MAD1L1, PDE6D, TRPM8, FAXC,
NCAN, PAM, LHX4, CA10, SDK1, OR1E1, PHKA2, PSG6, CELSR3, FNDC1, PSG8, SLC12A5, OR10H2, NOVA1, L1CAM, CACNA1H, POC1B, CABP7, TMIE, ALKAL1, SMPX, MGAT3, NPTXR, AOAH, KIAA0408,
NCF4, RRP9, TAS2R4, GPR6, SCN3B, GLRA2, PRUNE2, CRTAC1, ADGRB3, CAMK4, EAF1, HS3ST2, SYT5, HECW2, ZNRF1, GJD2, KCNAB2, TMEM181, MEIS3, SMO, KCNQ2, GLRA3, SND1, EP300, GABRG2,
PLA2G4C, ACACB, PTPRR, OLFM3, GIMAP7, SUDS3, PAX5, PPP1R16B, PSG3, VIP, RIPPLY2, KCNC1, AGO1, PRKCG, OR1E3, ASIC3, MFNG, CFAP206, RANBP3, DNAJC12, FUS, NMNAT2, CUX1, MEIS3P1, STEAP3,
CLVS2, DRGX, RNF20, EPC2, P2RX5, PRSS22, SLIT1, BABAM2, CRHR2, SCHIP1, NTRK3, ZZEF1, PRLHR, H1-4, TEX264, FGF14, HRH3, PRLH, NBEA, KCNH4, CBLN1, GPR158, HTR1A, CACNG3, SRCIN1,
MAPK7, SEZ6L, KRT10, TMED9, AP3D1, OR10H1, EPHB1, LRP11, CRYBA2, HCN4, NLRP1, GRIA2, COP1, NYAP2, COL9A1, MRPS11, KIRREL3, NEUROG3, GRIN3A, XYLB, SARM1, NPAS3, EPS8L1, CHKA, DOCK2,
CNTNAP2, CEACAM20, NLRP14, CNGB1, CEACAM6, DLG4, SRM, RYR3, PPP2R2C, DRD3, TMEM121B, TRIM9, SEZ6, GRIN2C, KIAA0930, PCSK2, DPYSL4, PSG4, VSTM2L, SYT6, GBF1, GNAO1, POU4F2, CBFA2T2, PRDM11,
CALU, HCRTR2, SH3KBP1, PCBP3, GAD2, SLC8A3, MAPK11, ABLIM3, OR1I1, VRK3, NPPB, MARK2, PRKCB, ATP6V0A1, GPS2, LIPC, PLXNA4, KCNN4, LRIT2, HMGN2, KIF13A, BCAN, ADGRB2, RAB37, AOX1,
LMX1A, GJA10, RFPL2, GRIK3, TRIM44, NRSN1, MESP1, SULT4A1, PLPP4, MYH11, TBX15, OSBPL7, PHF14, SCRT1, CHRNA4, CADM3, COL1A2, PSMB2, MGAT5B, VIPR2, HTR3A, POU4F1, COX7C, JPH3, SEC14L3,
OTP, NR3C2, KCNK10, KMT5B, BBC3, FAM13C, SPR, ARMC8, MYO18B, DGKG, PAH, P2RY4, ADCY8, NEUROD4, MADD, NEFH, GPR4, XPO6, RELL2, NGDN, SPPL2C, FAM107A, ANGPT4, NTSR1, DPP6,
SIGLEC1, PDYN, CADPS, PTCH1, GPR26, HMCN1, CUX2, RFPL4AL1, RGN, SNTG1, RPH3A, BARHL1, KIAA1671, PGS1, DNM3, CDK5R2, LIN28A, ANKHD1, DNAI1, CYP4F3, COL5A3, CAMTA1, NDUFS4, ACTA1, BARHL2,
TFAP2D, ADAMTS20, ST8SIA3, NR6A1, SLC17A6, PDE4C, NIBAN3, SASH3, PSG9, RFPL1, GRIK4, PTPRN2, CHST8, TENM4, NOS2, FCGBP, NAMPT, SLC8A2, ORC4, EGR4, HPCA, PLPPR2, IGSF10, FERD3L, DDX18,
GPR149, LGALS9B, VSX1, GLRA1, KCNC2, SCG2, MUC17, GABRA1, SYT7, HES1, ALPL, NPHP4, SP140L, LTBP2, SYT14, MC3R, IGDCC3, SHC3, CYP11B2, GPR139, CNTNAP5, ZNF444, FRMPD4, MAD2L1BP, MYOC,
TRAF1, CDC42BPA, NTSR2, DOCK1, LINC02210-CRHR1, SHOX2, SIGLEC24P, KLHL29, ELAVL3, SLC24A2, SH3GL2, MPPED1, SYCN, HNF4A, DAPK3, C1QA, BDNF

Study: PMC2883591
